Organism: Homo sapiens
Source: Harmonizome dataset GeneSigDB Published Gene Signatures
Set type: PubMedID
Association: gene-PubMedID associations by PubMedID of publication reporting gene signature
Measurement: association by data aggregation

Genes (32):
ACVRL1, ADCY4, ADGRE5, CD34, CLDN5, EGFL7, EPHA2, FLI1, FLT1, FXYD5, GNAI2, ICAM2, JAK3, JCAD, KDR, KIAA0513, LGALS9, MEF2C, MMRN2, NIBAN2, NOS3, PARP14, PCDH12, PECAM1, RASIP1,
RRAS, S1PR1, SNTB2, TMEM204, UNC45B, UNC5B, ZEB1

Set: 16498405-TableS6
Study: PMID:16498405
Link: http://genesigdb.org/genesigdb/signaturedetail.jsp?signatureId=16498405-TableS6
